Organism: Homo sapiens
Source: Alliance of Genome Resources disease annotations
Evidence codes: IAGP association of genotype and phenotype

Associated genes (1):
- PSMB9 (proteasome 20S subunit beta 9): implicated, IAGP

Further genes annotated to more specific terms (7):
- PSMB8 (proteasome 20S subunit beta 8)
- POMP (proteasome maturation protein)
- PSMG2 (proteasome assembly chaperone 2)
- PSMB5 (proteasome 20S subunit beta 5)
- PSMB4 (proteasome 20S subunit beta 4)
- PSMB10 (proteasome 20S subunit beta 10)
- PSMB11 (proteasome subunit beta 11)

Disease: proteasome-associated autoinflammatory syndrome
An autoinflammatory disease that is characterized by early onset, dermatitis, dysregulation of the immune response and variable features of recurrent fever, joint contractures, lipodystrophy, hepatosplenomegaly, anemia and calcifications.
Identifier: DOID:0060913
Synonyms: proteasome-associated autoinflammatory syndromes; PROTEOSOME-ASSOCIATED AUTOINFLAMMATORY SYNDROME
Parent terms: is a autoinflammatory disease; is a lipodystrophy; is a Hereditary Autoinflammatory Diseases
Child terms with annotated genes: proteasome-associated autoinflammatory syndrome 1 (3); proteosome-associated autoinflammatory syndrome 2 (1); proteosome-associated autoinflammatory syndrome 4 (1); proteosome-associated autoinflammatory syndrome 3 (1); proteosome-associated autoinflammatory syndrome 5 (1)
